PMC3118679__F1
Homo sapiens, Harmonizome dataset PFOCR Pathway Figure Associations 2024

The networks of factors (genes product, hormones, and metabolites) potentially involved in the regulation of milk protein synthesis in lactating bovine mammary tissue (Pathway Figure Optical Character Recognition, )

Study: PMC3118679
Link: https://pfocr.wikipathways.org/figures/PMC3118679__F1.html
Set type: pathway
Association: protein-pathway associations extracted from figures in published literature
Measurement: association by literature curation

Genes (16):
CSN3, EEF2, EEF2K, EIF4E, ELF2, ELF3, ELF5, INSR, IRS1, JAK2, LALBA, LARS2, MTOR, RHEB, RPS6, STAT5B
